Disease: hand, foot and mouth disease
Species: Danio rerio
Database: Alliance of Genome Resources disease annotations
Description: A viral infectious disease that results in infection located in skin, has material basis in Enterovirus A (Enterovirus alphacoxsackie), which are transmitted by contaminated fomites, and transmitted by contact with nose and throat secretions, saliva, blister fluid and stool of infected persons. The infection has symptom fever, has symptom poor appetite, has symptom malaise, has symptom sore throat, has symptom painful sores in the mouth, and has symptom skin rash on the palms of the hands and soles of the feet.
Identifier: DOID:10881
Synonyms: Hand, Foot, Mouth Disease; HFMD; vesicular stomatitis and exanthem
Parent terms: is a Coxsackievirus Infections; is a viral infectious disease
Evidence codes: IEA electronic annotation

Associated genes (3):
- actb2 (actin, beta 2): marker via orthology, IEA based on ACTB (Hsa)
- actb1 (actin, beta 1): marker via orthology, IEA based on ACTB (Hsa)
- ren (renin): implicated via orthology, IEA based on REN (Hsa)
